microRNA set: AQP6
Species: Homo sapiens
Database: miEAA, miRTarBase mature

microRNAs (75):
- hsa-let-7a-5p
- hsa-let-7b-5p
- hsa-let-7c-5p
- hsa-let-7d-5p
- hsa-let-7e-5p
- hsa-let-7f-5p
- hsa-let-7g-5p
- hsa-let-7i-5p
- hsa-miR-1273h-5p
- hsa-miR-149-3p
- hsa-miR-1827
- hsa-miR-188-5p
- hsa-miR-194-5p
- hsa-miR-30b-3p
- hsa-miR-30c-1-3p
- hsa-miR-30c-2-3p
- hsa-miR-3178
- hsa-miR-3689a-3p
- hsa-miR-3689b-3p
- hsa-miR-3689c
- hsa-miR-377-5p
- hsa-miR-3927-3p
- hsa-miR-3929
- hsa-miR-4252
- hsa-miR-4451
- hsa-miR-4458
- hsa-miR-4478
- hsa-miR-4479
- hsa-miR-4500
- hsa-miR-4537
- hsa-miR-455-3p
- hsa-miR-4649-3p
- hsa-miR-4722-5p
- hsa-miR-4728-5p
- hsa-miR-4768-3p
- hsa-miR-4780
- hsa-miR-4793-3p
- hsa-miR-485-5p
- hsa-miR-508-5p
- hsa-miR-555
- hsa-miR-5690
- hsa-miR-5694
- hsa-miR-6086
- hsa-miR-623
- hsa-miR-6499-3p
- hsa-miR-6512-3p
- hsa-miR-6516-5p
- hsa-miR-661
- hsa-miR-665
- hsa-miR-6720-5p
- hsa-miR-6742-3p
- hsa-miR-6779-5p
- hsa-miR-6780a-5p
- hsa-miR-6780b-3p
- hsa-miR-6785-5p
- hsa-miR-6788-5p
- hsa-miR-6799-5p
- hsa-miR-6808-5p
- hsa-miR-6831-5p
- hsa-miR-6840-3p
- hsa-miR-6849-3p
- hsa-miR-6861-5p
- hsa-miR-6866-3p
- hsa-miR-6883-5p
- hsa-miR-6884-5p
- hsa-miR-6893-5p
- hsa-miR-7106-5p
- hsa-miR-7160-5p
- hsa-miR-766-3p
- hsa-miR-7703
- hsa-miR-7977
- hsa-miR-887-5p
- hsa-miR-890
- hsa-miR-940
- hsa-miR-98-5p
